dysostosis
Rattus norvegicus, Rat Genome Database disease ontology annotations

A bone development disease that results in defective ossification of bone.

Identifier: DOID:1934
Synonyms: dysostoses
Parent terms: is a bone development disease
Child terms with annotated genes: spondylocostal dysostosis (34); brachydactyly (113); acrofrontofacionasal dysostosis (1); acrofacial dysostosis (4); contractures, pterygia, and spondylocarpotarsal fusion syndrome (4); frontonasal dysplasia 1 (1); Cenani-Lenz syndactyly syndrome (1); Laurin-Sandrow syndrome (1); Klippel-Feil syndrome (8); synostosis (330); acrodysostosis (2); Rubinstein-Taybi syndrome (12); focal dermal hypoplasia (4); orofaciodigital syndrome (20); Diaphanospondylodysostosis (1); Humerofemoral Hypoplasia with Radiotibial Ray Deficiency (1); Cousin Syndrome (1); DYSOSTOSIS MULTIPLEX, AIN-NAZ TYPE (1); Short-Rib Thoracic Dysplasia 22 without Polydactyly (1)
Further genes annotated only to more specific terms: 466
Evidence codes: ISO sequence orthology; ISS sequence or structural similarity

Genes annotated directly (4):
- Kif3a (kinesin family member 3a): ISS from MouseDO
- Actb (actin, beta): ISO from CTD PMID:16685646
- Efnb1 (ephrin B1): ISO PMID:15124102
- Dll3 (delta like canonical Notch ligand 3): ISO PMID:10742114
